SNX29
Homo sapiens, miEAA, miRTarBase mature

microRNAs (11):
- hsa-miR-335-5p
- hsa-miR-6077
- hsa-miR-6128
- hsa-miR-6511b-5p
- hsa-miR-1286
- hsa-miR-216b-3p
- hsa-miR-873-5p
- hsa-miR-6811-5p
- hsa-miR-377-3p
- hsa-miR-7-5p
- hsa-miR-4722-5p
